Organism: Caenorhabditis elegans
Source: Alliance of Genome Resources curated wild-type expression

Genes expressed here (127):
- rhgf-2 (DH domain-containing protein): (Nematoda Life Stage, in situ reporter) PMID:22363657
- mfb-1 (F-box domain-containing protein): (Nematoda Life Stage, in situ reporter) PMID:25653375
- dsh-1 (DiSHevelled related): (Nematoda Life Stage, in situ reporter) PMID:26460008
- inx-7 (Innexin;Innexin-7): (Nematoda Life Stage, in situ reporter) PMID:19621339
- ceh-18 (Homeobox protein ceh-18;POU domain protein): (L4 larva Ce, in situ reporter) PMID:32814896
- elpc-1 (Elongator complex protein 1): (Nematoda Life Stage, in situ reporter) PMID:26539892
- nefr-1 (Protein kinase domain-containing protein): (Nematoda Life Stage, in situ reporter) PMID:31622527
- catp-8 (putative manganese-transporting ATPase catp-8): (Nematoda Life Stage, expression assay) PMID:34197450
- max-2 (Serine/threonine-protein kinase max-2;non-specific serine/threonine protein kinase): (Nematoda Life Stage, in situ reporter) PMID:17050621
- mec-7 (Tubulin beta-1 chain): (Nematoda Life Stage, immunohistochemistry) PMID:7983175; (Nematoda Life Stage, immunohistochemistry) PMID:8187641; 3 more
- pdfr-1 (Calcitonin receptor-like protein 1): (Nematoda Life Stage, in situ reporter) PMID:23143519; (Nematoda Life Stage, in situ reporter) PMID:18390545; 1 more
- mec-10 (Degenerin mec-10): (Nematoda Life Stage, in situ reporter) PMID:7509039; (Nematoda Life Stage, in situ reporter) PMID:20512132
- coel-1 (Tubulin-specific chaperone cofactor E-like protein): (Nematoda Life Stage, in situ reporter) PMID:24098140
- pkc-1 (Protein kinase C;Protein kinase C-like 1B): (Nematoda Life Stage, immunohistochemistry) PMID:8132661
- mtd-1 (Protein mtd-1): (Nematoda Life Stage, in situ reporter) PMID:12385749
- alr-1 (Homeobox ARX homolog alr-1): (Nematoda Life Stage, in situ reporter) PMID:26539892; (Nematoda Life Stage, in situ reporter) PMID:21368126; 2 more
- nlp-7 (Neuropeptide-like protein 7): (Nematoda Life Stage, in situ reporter) PMID:19875417
- ptl-1 (Microtubule-associated protein): (Nematoda Life Stage, immunohistochemistry) PMID:8937984; (Nematoda Life Stage, in situ reporter) PMID:18807071
- exc-9 (Cysteine-rich protein 1): (Nematoda Life Stage, in situ reporter) PMID:26539892; (Nematoda Life Stage, in situ reporter) PMID:18384766
- ceh-48 (One cut domain family member): (L4 larva Ce, in situ reporter) PMID:32814896
- unc-69 (Short coiled-coil protein;Short coiled-coil protein homolog): (Nematoda Life Stage, in situ reporter) PMID:16725058
- lgc-37 (Ligand-Gated ion Channel): (Nematoda Life Stage, in situ reporter) PMID:27740909; (Nematoda Life Stage, in situ reporter) PMID:22087002
- rpm-1 (E3 ubiquitin-protein ligase rpm-1): (Nematoda Life Stage, in situ reporter) PMID:18385318
- acp-2 (ACid Phosphatase family): (Nematoda Life Stage, in situ reporter) PMID:23233530
- pat-2 (Integrin alpha pat-2): (Nematoda Life Stage, in situ reporter) PMID:24806678
- mir-234 (ncRNA): (3-fold embryo Ce, in situ reporter) PMID:31200102; (fully-elongated embryo Ce, in situ reporter) PMID:31200102; 2 more
- zag-1 (Zinc finger E-box-binding homeobox protein zag-1): (L4 larva Ce, in situ reporter) PMID:32814896; (Nematoda Life Stage, in situ reporter) PMID:30291162
- cct-2 (T-complex protein 1 subunit beta): (Nematoda Life Stage, in situ reporter) PMID:12124626
- unc-62 (Homeobox protein unc-62): (Nematoda Life Stage, in situ reporter) PMID:26547238; (L4 larva Ce, in situ reporter) PMID:32814896
- dyn-1 (Dynamin): (Nematoda Life Stage, in situ reporter) PMID:26539892; (Nematoda Life Stage, immunohistochemistry) PMID:9802908
- mps-1 (MiRP K channel accessory Subunit): (Nematoda Life Stage, in situ reporter) PMID:12533541
- cct-4 (T-complex protein 1 subunit delta): (Nematoda Life Stage, in situ reporter) PMID:12124626
- egl-21 (Carboxypeptidase E): (Nematoda Life Stage, in situ reporter) PMID:12657671
- acr-23 (Acetylcholine receptor monepantel-1;Betaine receptor acr-23): (Nematoda Life Stage, in situ reporter) PMID:24212673
- lin-41 (Protein lin-41): (Nematoda Life Stage, in situ reporter) PMID:23599497; (Nematoda Life Stage, expression assay) PMID:35622497
- flp-20 (FMRF-Like Peptide): (Nematoda Life Stage, in situ reporter) PMID:15236235; (Nematoda Life Stage, in situ reporter) PMID:33378642
- ceh-74 (Homeobox domain-containing protein): (L4 larva Ce, in situ reporter) PMID:32814896
- ceh-38 (Homeobox protein ceh-38;One cut domain family member): (L4 larva Ce, in situ reporter) PMID:32814896
- unc-97 (LIM domain-containing protein unc-97): (Nematoda Life Stage, in situ reporter) PMID:9885243
- ceh-100 (Homeobox domain-containing protein): (L4 larva Ce, expression assay) PMID:32814896
- ceh-14 (LIM/homeobox protein ceh-14): (Nematoda Life Stage, in situ reporter) PMID:23608457
- pat-6 (Paralyzed arrest at two-fold protein 6): (Nematoda Life Stage, in situ reporter) PMID:12781130
- glr-8 (Ionotropic glutamate receptor L-glutamate and glycine-binding domain-containing protein): (Nematoda Life Stage, in situ reporter) PMID:11222641; (Nematoda Life Stage, in situ reporter) PMID:33378642
- unc-86 (Transcription factor unc-86): (L4 larva Ce, expression assay) PMID:32814896; (Nematoda Life Stage, in situ reporter) PMID:33378642; 1 more
- mir-241 (ncRNA): (Nematoda Life Stage, in situ reporter) PMID:23599497; (Nematoda Life Stage, in situ reporter) PMID:26539892
- ceh-30 (Homeobox protein ceh-30): (L4 larva Ce, in situ reporter) PMID:32814896
- tol-1 (TIR domain-containing protein): (Nematoda Life Stage, in situ reporter) PMID:11516642
- mir-84 (ncRNA): (Nematoda Life Stage, in situ reporter) PMID:23599497
- C03A3.3 (Metallo-beta-lactamase domain-containing protein): (Nematoda Life Stage, in situ reporter) PMID:12124626
- hlh-14 (Helix-loop-helix protein 14): (Nematoda Life Stage, in situ reporter) PMID:21698137
- unc-36 (Voltage-dependent calcium channel unc-36): (Nematoda Life Stage, in situ reporter) PMID:16838374
- mab-21 (Protein male abnormal 21): (Nematoda Life Stage, in situ reporter) PMID:26539892
- ceh-39 (Homeobox protein ceh-39): (L4 larva Ce, in situ reporter) PMID:32814896
- kvs-4 (BTB domain-containing protein;putative voltage-gated potassium channel subunit kvs-4): (Nematoda Life Stage, in situ reporter) PMID:26762178
- unc-7 (Innexin;Innexin unc-7): (Nematoda Life Stage, in situ reporter) PMID:31995033
- unc-32 (V-type proton ATPase 116 kDa subunit a 1): (Nematoda Life Stage, in situ reporter) PMID:11110798
- mec-17 (Alpha-tubulin N-acetyltransferase 1;N-acetyltransferase domain-containing protein): (Nematoda Life Stage, in situ reporter) PMID:12124626
- mbl-1 (Muscleblind-like protein): (Nematoda Life Stage, in situ reporter) PMID:37603562; (Nematoda Life Stage, in situ reporter) PMID:31322498
- elp-1 (Echinoderm microtubule-associated protein-like elp-1;HELP domain-containing protein): (Nematoda Life Stage, in situ reporter) PMID:19014691
- fbl-1 (Fibulin-1): (Nematoda Life Stage, in situ reporter) PMID:16120639
- ceh-21 (Homeobox protein ceh-21): (L4 larva Ce, in situ reporter) PMID:32814896
- ceh-44 (Homeobox protein cut-like ceh-44): (L4 larva Ce, expression assay) PMID:32814896
- zyg-8 (Serine/threonine-protein kinase zyg-8): (Nematoda Life Stage, immunohistochemistry) PMID:22956537
- ceh-13 (Homeobox protein ceh-13): (Nematoda Life Stage, in situ reporter) PMID:26539892; (Nematoda Life Stage, in situ reporter) PMID:26547238
- ceh-88 (Homeobox domain-containing protein): (L4 larva Ce, in situ reporter) PMID:32814896
- sam-10 (Single-stranded DNA-binding protein homolog sam-10): (Nematoda Life Stage, in situ reporter) PMID:26539892
- hmbx-1 (Homeobox-containing protein 1): (L4 larva Ce, in situ reporter) PMID:32814896
- unc-73 (CRAL-TRIO domain-containing protein;DH domain-containing protein;Rho guanine nucleotide exchange factor 26;Triple functional domain protein): (Nematoda Life Stage, in situ reporter) PMID:9529254
- klp-20 (Kinesin-like protein klp-20): (L1 larva Ce, expression assay) PMID:36893881
- lgc-12 (Ligand-Gated ion Channel): (Nematoda Life Stage, in situ reporter) PMID:26539892
- frpr-12 (G-protein coupled receptors family 1 profile domain-containing protein): (Nematoda Life Stage, in situ reporter) PMID:34741504
- ari-1.1 (E3 ubiquitin-protein ligase ari-1.1): (Nematoda Life Stage, in situ reporter) PMID:16457801; (Nematoda Life Stage, in situ reporter) PMID:26539892
- tba-1 (Tubulin alpha chain): (Nematoda Life Stage, immunohistochemistry) PMID:7742369; (Nematoda Life Stage, in situ reporter) PMID:7742369; 1 more
- kqt-3 (Potassium voltage-gated channel subfamily KQT member 1): (Nematoda Life Stage, in situ reporter) PMID:15797864
- pag-3 (Zinc finger protein GFI1 homolog pag-3): (Nematoda Life Stage, in situ reporter) PMID:9169852
- chdp-1 (Calponin homology domain-containing protein): (adult Ce, in situ reporter) PMID:27415421; (larva Ce, in situ reporter) PMID:27415421; 1 more
- lin-4 (ncRNA): (Nematoda Life Stage, in situ reporter) PMID:22692424
- poml-1 (PON (paraoxonase) and MEC-6 Like): (Nematoda Life Stage, in situ reporter) PMID:26539892
- ceh-89 (Homeodomain-only protein): (L4 larva Ce, expression assay) PMID:32814896
- str-33 (G-protein coupled receptor str-33): (Nematoda Life Stage, in situ reporter) PMID:21937442
- goa-1 (Guanine nucleotide-binding protein G(o) subunit alpha): (Nematoda Life Stage, in situ reporter) PMID:7886454
- mig-2 (Ras-related C3 botulinum toxin substrate 1;Signal recognition particle protein): (Nematoda Life Stage, in situ reporter) PMID:9298900; (Nematoda Life Stage, in situ reporter) PMID:26539892
- sad-1 (Serine/threonine kinase SAD-1): (Nematoda Life Stage, in situ reporter) PMID:31322498
- mig-10 (Abnormal cell migration protein 10): (Nematoda Life Stage, in situ reporter) PMID:16563765; (Nematoda Life Stage, in situ reporter) PMID:26539892
- txdc-9 (Thioredoxin domain-containing protein 9): (Nematoda Life Stage, RNA in situ) PMID:25575561
- ceh-41 (Homeobox domain-containing protein): (L4 larva Ce, in situ reporter) PMID:32814896
- mec-8 (RRM domain-containing protein): (Nematoda Life Stage, immunohistochemistry) PMID:12397108; (Nematoda Life Stage, in situ reporter) PMID:31322498
- vab-3 (Paired box protein 6 homolog): (L4 larva Ce, in situ reporter) PMID:32814896
- cam-1 (Tyrosine-protein kinase receptor cam-1): (Nematoda Life Stage, in situ reporter) PMID:10556063; (Nematoda Life Stage, in situ reporter) PMID:10476968
- sdn-1 (Syndecan;putative syndecan): (Nematoda Life Stage, in situ reporter) PMID:28576860
- mec-2 (Band 7 domain-containing protein;Mechanosensory protein 2): (Nematoda Life Stage, in situ reporter) PMID:15530389; (Nematoda Life Stage, in situ reporter) PMID:7477350; 1 more
- degt-1 (Acid-sensing ion channel 1): (Nematoda Life Stage, in situ reporter) PMID:20512132
- lgc-55 (Ligand-Gated ion Channel): (Nematoda Life Stage, in situ reporter) PMID:19574391
- gab-1 (Gamma-aminobutyric acid receptor subunit beta): (Nematoda Life Stage, in situ reporter) PMID:22087002; (Nematoda Life Stage, in situ reporter) PMID:27740909
- kqt-1 (Potassium voltage-gated channel subfamily KQT member 5): (Nematoda Life Stage, in situ reporter) PMID:15797864
- deg-3 (Acetylcholine receptor subunit alpha-type deg-3): (Nematoda Life Stage, in situ reporter) PMID:7718248
- mec-6 (Mechanosensory abnormality protein 6): (Nematoda Life Stage, in situ reporter) PMID:12478294
- aex-6 (small monomeric GTPase): (Nematoda Life Stage, in situ reporter) PMID:26096732
- pat-4 (Integrin-linked protein kinase homolog pat-4): (Nematoda Life Stage, in situ reporter) PMID:12015115
- dop-1 (Dopamine receptor 1): (Nematoda Life Stage, in situ reporter) PMID:14568548
- dgn-1 (Dystroglycan 1): (Nematoda Life Stage, in situ reporter) PMID:26539892
- ncs-7 (EF-hand domain-containing protein): (Nematoda Life Stage, in situ reporter) PMID:22087002
- svh-5 (ETS domain-containing protein;Ets-domain protein): (Nematoda Life Stage, in situ reporter) PMID:11175356
- tiam-1 (DH domain-containing protein): (Nematoda Life Stage, in situ reporter) PMID:22570618
- nssp-76 (Activin_recp domain-containing protein): (Nematoda Life Stage, in situ reporter) PMID:12124626
- eat-4 (Major facilitator superfamily (MFS) profile domain-containing protein;putative vesicular glutamate transporter eat-4): (Nematoda Life Stage, in situ reporter) PMID:24243022; (Nematoda Life Stage, in situ reporter) PMID:9870947; 1 more
- mec-4 (Degenerin mec-4): (Nematoda Life Stage, immunohistochemistry) PMID:8655580; (Nematoda Life Stage, in situ reporter) PMID:9735371; 1 more
- nid-1 (Nidogen): (Nematoda Life Stage, RNA in situ) PMID:10753123
- unc-51 (Serine/threonine-protein kinase unc-51): (Nematoda Life Stage, expression assay) PMID:31676756
- mec-3 (Mechanosensory protein 3): (L4 larva Ce, in situ reporter) PMID:32814896; (Nematoda Life Stage, in situ reporter) PMID:2576011; 2 more
- crml-1 (CARMIL pleckstrin homology domain-containing protein): (Nematoda Life Stage, in situ reporter) PMID:21611156; (Nematoda Life Stage, in situ reporter) PMID:19244282
- ceh-82 (Homeobox domain-containing protein): (L4 larva Ce, in situ reporter) PMID:32814896
- lin-14 (Protein lin-14): (Nematoda Life Stage, immunohistochemistry) PMID:1916265; (Nematoda Life Stage, immunohistochemistry) PMID:2922060; 1 more
- srv-27 (G-protein coupled receptors family 1 profile domain-containing protein): (Nematoda Life Stage, in situ reporter) PMID:29293491
- ceh-58 (Homeobox domain-containing protein): (L4 larva Ce, expression assay) PMID:32814896
- ahr-1 (Aryl hydrocarbon receptor protein 1): (Nematoda Life Stage, in situ reporter) PMID:30291162
- daf-1 (Cell surface receptor daf-1): (Nematoda Life Stage, in situ reporter) PMID:10887089
- mec-19 (uncharacterized protein): (Nematoda Life Stage, in situ reporter) PMID:22087002
- egl-2 (Potassium voltage-gated channel protein eag): (Nematoda Life Stage, in situ reporter) PMID:10559392; (Nematoda Life Stage, in situ reporter) PMID:26539892
- tyra-2 (Tyramine receptor tyra-2): (Nematoda Life Stage, in situ reporter) PMID:26539892; (Nematoda Life Stage, in situ reporter) PMID:15953361
- nlp-69 (Neuropeptide-Like Protein): (Nematoda Life Stage, in situ reporter) PMID:22087002
- egl-3 (Neuroendocrine convertase 2): (Nematoda Life Stage, immunohistochemistry) PMID:11717360
- nipi-3 (Protein nipi-3): (Nematoda Life Stage, in situ reporter) PMID:26539892
- srh-130 (Serpentine Receptor, class H): (Nematoda Life Stage, in situ reporter) PMID:29293491
- unc-9 (Innexin;Innexin unc-9): (Nematoda Life Stage, in situ reporter) PMID:19621339
- let-7 (ncRNA): (Nematoda Life Stage, in situ reporter) PMID:23599497
- ceh-20 (Homeobox protein ceh-20): (L4 larva Ce, expression assay) PMID:32814896; (Nematoda Life Stage, in situ reporter) PMID:15750187; 1 more

Structure: ALMR
Anterior lateral microtubule cell, touch receptor
Identifier: WBbt:0003953
Parent terms: is a ALM; is a embryonic cell
